# regulation of long-term neuronal synaptic plasticity (GO:0048169)

Organism: Drosophila melanogaster
Source: FlyEnrichr library GO Biological Process GeneRIF
Set type: genes linked to the term through PubMed papers that mention both

Genes (11):
Nep2, Fmr1, Nep3, Atx2, Nep4, CrebA, N, Gug, Nep1, 32251, 43510
